methionyl glutamyl tRNA synthetase complex
Arabidopsis thaliana, Gene Ontology annotations

A complex consisting of methionyl- and glutamyl-tRNA synthetases. The tRNA synthetases present in the complex bind to their cognate tRNAs more efficiently than they do as monomers.

Identifier: GO:0017102
Parent terms: is a protein-containing complex; part of cytoplasm
Aspect: cellular component
Evidence codes: IBA biological aspect of ancestor

Genes annotated directly (1):
- AT5G26710 (Glutamyl/glutaminyl-tRNA synthetase, class Ic): part of, IBA
